SNU213
Homo sapiens, Harmonizome dataset CCLE Cell Line Gene Expression Profiles

cell line derived from pancreas (Cancer Cell Line Encyclopedia)

Set type: cell line
Association: gene-cell line associations by differential expression of gene across cell lines
Measurement: gene expression by microarray

High expression (157):
ZKSCAN5, ZBED8L, CASTOR3P, PDAP1, EPHB4, SMURF1, ZSCAN21, CLTB, ZNF394, ARPC1A, ZNF655, TGFBR2, AP4M1, ZKSCAN1, INF2, SH3TC2, MACC1, TRIM4, COPS6, TSC22D4, CPSF4, POP7, BUD31, TMEM51, SLC12A9,
TAF6, ZNF3, MUC4, TMEM184B, C3, PLAAT3, RDH11, SH2D3A, TRRAP, TNFSF11, GNB2, MAML2, MOSPD3, RASA1, TGFB2, GIGYF1, SRPX2, EPS8, KHNYN, DNAH5, LUZP2, LCN2, PF4, KRT23, BTBD7,
UBAP1, TRIM8, DNAJC28, AGFG2, AREL1, TMPRSS4, ERO1A, WFDC2, PIK3IP1, C12orf60, PPP1R35, ARPC1B, FRK, TRAPPC14, PALS1, ERLIN2, PLAAT4, SLCO1B3, NECAP2, RNASE1, ZSCAN25, REG1A, VNN1, ACHE, TCN1,
CLMN, CYB5R2, FBXL2, DHRS9, NR3C2, ELOVL6, TMBIM1, LOC339874, PSEN1, SRI, ATP5MF, PLBD1, TSG101, ADAM9, RNF207, PDGFB, C6orf132, DEFB1, MYH16, RARRES1, SLMAP, SRD5A3, TNFAIP2, TNIP1, PIGR,
TNFSF18, LAMTOR4, WBP11, CNGA1, PPBP, PTPRK, CCL28, ADGRF1, NABP1, IRAK2, GPATCH2L, KLHDC7B, MUC12, DHRS1, DTX2, ZCWPW1, SCIN, AIG1, PTGR2, ARHGEF18, FDFT1, GSDMC, ADAM28, RHBDL2, CPZ,
CXCL5, RAB11FIP1, SNW1, CNKSR1, C1orf116, INPP4B, CFAP300, BAG4, MEPCE, MYD88, SPTLC2, SVIL, AADAC, KLHL21, SAV1, CLDN23, NANOS1, TIGD2, ARHGEF28, KIF13B, TM2D2, SYTL4, SLC37A2, APLF, TRIP6,
WDR20, ATP8B3, PMEPA1, TLR3, LRRN1, ADGRF4, PLEKHA7

Low expression (796):
GSK3A, POPDC1-AS1, PLA2G5, ITGA11, TMEM190, TEK, PRRT1, IL19, FAM107A, S100A12, AWAT1, LRRC15, C20orf181, LINC00320, ODF4, ANKRD55, AMER2, CCDC197, AGT, CNBD2, LOC221122, CNTNAP4, CFAP74, HUS1B, LOC100652824,
KLRD1, ESRRB, FERD3L, CRTC1, CHAD, KNCN, SPATC1, SRRM4, PCYT1B, ELK1, GPRC5D, NT5C1B, SPATA31H1, WFDC1, ANKS1B, CYP4F22, ITGA7, TBX22, SLCO1A2, CAMK2N2, HOXD3, DIRAS1, FANCD2OS, ADAMTSL1, SPX,
SLC5A10, LOC339666, LMAN1L, TAS1R1, TSPYL2, EDAR, GSG1, SOX15, RBFOX3, CSH2, NUDT10, ZP2, CD7, TAL2, LOC728485, CHRND, LRRN4CL, ATRNL1, SLX4, RDH16, TCHP, SLC25A48, APOA1, NOVA2, LBX1,
TMCC2, SDR9C7, GAS2L2, KCNJ14, CCL11, LOC100506679, LINC00029, MATN1, CRB1, FAM167B, MGC2889, DOK3, YWHAH-AS1, GALNT13, TEX35, AIPL1, SULF1, PGBDF, BCAN, TTR, P2RX1, PNPLA7, NRAP, CCDC42, PCDH17,
SLFNL1, ANKRD34A, SLC4A9, TUB, LYVE1, ZBTB16, FNDC7, OR14J1, HPX, MC1R, LIMS2, CBLN1, PLCB2, FMNL3, MIXL1, NTRK1, NDUFB6, MCHR2, TGM3, THRSP, M1AP, PRF1, IGFN1, PRMT7, FAM124A,
HCCAT5, C10orf67, IHO1, CFAP97D1, TAC3, ABI3, TEX26-AS1, PKP1, FILIP1, CCDC33, COL26A1, MARCHF10, SLC7A3, DNAH6, TPSG1, CACNA1A, WFDC9, TSBP1, LINC00293, PNMA8B, SIRPD, GNG3, DCN, CLDN18, FZD10,
FMO2, CLEC4E, RASL10B, C1orf105, DNAJC5B, NTM, HOXC5, KALRN, RUNDC3A, OTUD7A, IGKC, DUSP15, GAPT, SPRR2G, CTIF, REG3A, CR1, LYG2, SLC47A2, SLC26A1, GRIK1, CA14, BRWD1-AS1, CDH8, ADGRB3,
EMID1, GTSF1L, CCL19, TBX5, ALX4, STAB2, TMEM105, FCAR, POU3F4, CACNG2, NXPH4, HTR3A, CCR5, SLC6A2, LINC00458, FRG2C, INSRR, RASGRP4, GIP, MRGPRX2, TRIM67, AMPH, RHD, POU2AF2, ALOX15B,
SELPLG, NR0B1, ASCL3, ERVV-1, SFTPC, COL1A2, DAAM2, CD93, KLK2, ZNF626, CDR1, PIK3CG, FCRL1, CBLN2, LOC100507530, DRD2, ASB11, BOLL, LAT, GPHB5, TRAV21, ELMO1, CRYAA, ASIC2, LRTM1,
GRPR, NFATC3, GFRA4, DISP3, MYRF-AS1, COL5A3, CCDC141, NPHS1, CFAP299, TIE1, LOC100505711, CASS4, FLYWCH1, GREB1, GNB3, LINC02961, GPR17, IL18RAP, RTN1, STAR, HRG, LINC00482, ZNF474, OR5AK4P, SGCD,
ASXL3, JARID2-AS1, MYOZ3, ATF5, ABCB8, ABCC13, CHAT, GIMAP1, SPATA16, VSTM4, CDH23, AQP6, TSSK1B, NFASC, HOATZ, CABP2, SLC46A2, DEFB126, SLC4A1, NKD1, PPBPP2, ERC1, PYY, KCMF1, TMEM145,
ZNF843, ITGA10, YY2, KNDC1, LOC100128176, KCTD19, KRABD3, CALML3, PTGIR, FPR3, PIPOX, CFAP157, PRR34, RPL3L, SHISAL1, PTGER1, RNASE3, SSTR3, PRRG3, IRF4, METTL21EP, SLIRP-OT1, LOC150051, SHANK1, GARIN1B,
EMCN, TSGA13, DELEC1, SCG3, GABRA5, C19orf47, FFAR2, MS4A6A, CRTAC1, TMEM95, DTNA, HTR7, IRF7, ANP32CP, ELSPBP1, MAPK11, CDK4, GHSR, KIAA1614, DCX, SHISA9, MDGA1, SPOCK2, KCNQ3, MAGEA4,
ARHGEF25, CA1, EPCIP, SPESP1, ITIH4, SLC34A3, KCNA1, KLHDC10, SPRN, PRR29, CDHR3, KCNK10, IGHE, CRNN, GRIN2A, TMPRSS15, NHLRC4, ZC2HC1B, MMP3, SIGLECL1, PMP2, ITLN1, SAMD14, PIK3R5, GDF5,
SLC4A8, CD8B, STOML3, ACER1, FRMD1, TNN, ISCU, PRLHR, LOC284933, CLCA3P, POU4F3, LOC100128751, AZGP1P1, FHL5, LOC100506122, PRRX1, NOTCH4, TCL6, SLC45A2, NOS1, LTA, GLI2, LOC100128840, FAM30A, VANGL2,
DNAH10, DPYSL4, ATXN8OS, TTBK1, PCP4L1, CXXC1, COMMD6, FMOD, IGHD, GPR156, DYDC1, MYO3A, LACRT, PCDHB12, LTF, CAPN13, RTL5, ADARB2-AS1, IL16, CIMIP1, IRF2BP1, CPO, SPIB, BRD7P3, LINC02381,
SAG, SEZ6L, KRT79, SERPINA9, MAP3K12, LOC100652768, SLC26A10P, PRR30, LRRC43, CPXM2, GRIN2B, TSFM, OR1J2, C10orf53, GPR6, CLEC4M, CA4, CLCNKB, PRPH, USH1G, COQ8B, FNDC9, SLC16A11, TMEM120B, KCNT1,
ATP2B2, CCDC172, PZP, RNF148, HSPB7, CCDC3, PASD1, ADGRF3, ZNF853, COL10A1, LOC100505478, ARHGAP9, NHERF4, LINC00323, CHRNA3, CATSPERT, SLC22A7, GP5, MGC12916, TTLL9, GARIN4, LOC100130219, OR1I1, LOC100506675, CNR2,
SERPIND1, CA5B, LEFTY2, PLAC9, SDK2, EBF2, THPO, NPFFR1, KDM5C, LOC339568, COL11A2, ECEL1, SH2D1A, CPA5, CARMIL2, BMERB1, ATXN7L2, DDI1, TIPE2, CILP, GAB4, PITPNM2, LOC284648, MAB21L2, SEC14L3,
C5AR2, LOC100507480, POLR1G, SERPINA7, MYL2, GLP1R, CDH15, DBH, ADAMTSL4, SIGLEC10, HSPB2, ZBBX, TRBV10-2, TRHR, ACTN2, C9orf163, SPATA31F2P, HOTTIP, ASPG, PNMT, EGR4, PAPPA2, TRAV26-2, CFAP276, OXGR1,
CYP11B1, PSMA8, PM20D1, TXNL1, LOC729173, ADAM7, MAGEA11, NPTX2, C7orf33, ATP5F1A, MPPED2, MLIP, KIT, NUTM1, FLACC1, C3orf49, SLITRK2, TRPC2, PHKG1, STAC2, PNMA8A, MYO15A, TEX44, CHRNB3, PART1,
KRT38, C4BPA, NINJ2, SLC7A13, CD1C, STAB1, IGLV7-43, ZKSCAN2, RAD21L1, KCNE2, CFAP206, PLA2G2A, CYP2A6, ADCY5, CACNA1G, LRRC7, DEFA4, HECW1-IT1, REEP1, CD6, RTP1, RGS9BP, LKAAEAR1, XAGE3, CACNA1F,
SLC22A8, NEUROD1, HTRA3, PCGEM1, CD79A, LOC100507562, POLR2J4, TNFRSF13C, LINC00261, LPL, CCR2, MS4A15, ZNF575, CASR, CD300LF, PLPPR5, DEFB121, LOC100507384, STUM, TMEM277P, LOC100506374, KCNK16, ADGRE1, DSCR4, SCTR,
AMHR2, SLC7A4, DKFZP434A062, GJD4, SYCP3, CIROZ, SLC6A17, ZBTB20-AS1, MROH2B, LOC100506107, CYP2E1, NDUFAB1, LOC155060, MPO, GDF9, LST1, SLC24A3, KCNS2, GNGT2, RBPMS2, FAM124B, CHST5, DUSP26, KLF15, SEMA6B,
OTOS, CPN1, PPEF1, SNX22, GNMT, ZNF544, RBMY3AP, BPIFC, CMAHP, SFTPB, MVB12B, ZNRF4, GDNF, COL11A1, HOXB2, LOC1720, CD27, MAP1A, FECH, SCAMP5, ZFPM1, IL1RAPL1, NPY6RP, NLGN4Y, SLC12A5,
PGC, APOE, KLHL1, SPN, APOA5, LOC440173, OR51I1, LPAR3, TRAV8-6, DNAI2, HTR6, PLN, BLTP3B, VTN, EGFLAM, SHISA7, WDFY4, GOLGA6L2, VWA3A, ATP12A, HTR4, TNFSF8, KASH5, GALNT16, FGF9,
LOC643201, TUBA8, BMP5, IER3IP1, PIEZO2, PTGER3, ASGR1, DMRTA2, CD40LG, TOP3A, KCNIP2, SHBG, TLL2, HCN4, TSPO2, EPHB1, PALM, MBD1, PPP1R27, SNED1, MFAP4, CIMAP1A, CYSLTR2, LURAP1, NIBAN3,
TNFAIP6, C14orf180, FGF17, SFRP2, APOC3, LOC100505622, RAB39A, LOC100129935, NOTUM, ATP1A2, KCNK17, CMTM1, SHC2, SPATA32, MAGI2-AS3, MBD3L1, PCDHB1, LOC100506236, PRDM10-DT, RNF187, MELTF-AS1, MEDAG, GKN2, PDPN, MAGEE1,
IQSEC3, INHBC, RS1, TMEM119, SCRT1, PAX3, TTC36, NCAM1, PRSS54, PTH1R, TKTL1, BMP7, HRH2, BNC1, CCDC184, KATNAL2, OR2H1, MYLK3, GNAZ, MYT1, CACNA2D4, H2AP, IL25, CCNB3, RCOR2,
DUOXA1, ATN1, IGSF9B, GREM2, TBX6, ARR3, GRM2, GAL3ST3, HDDC2, CYP26A1, C22orf31, ZAN, LHFPL3, ZNF831, DSEL, PDZD4, KIR2DL3, LPO, ATP13A4, LOC100507351, ANGPTL8, RPRM, FGF5, ADAMTS8, PCAT4,
LOC100128653, LOC100507277, ZNF491, OLFML3, HSPA6, CRABP1, ITGA8, TTN, NTRK3, TDRD1, DMRT2, ZNF236, GARIN5B, ADD2, PNMA3, DEFB125, NDUFB2, CYP2B7P, C1QTNF7, SCUBE3, SNAP91, PTPRN, GALNT15, SYN1, PRM3,
IGHV1-69, ATP5F1B, CDH20, DPP10, HOXD1, FAIM2, PCDH10, MYOD1, PKLR, TLL1, CIAO2B, NLRP4, JPH3, TREM2, TCF21, LLGL1, FAM171A2, CD248, LOC100506207, PCDH9, CFAP47
